H3K9ac Skeletal Muscle
Homo sapiens, Enrichr library Epigenomics Roadmap HM ChIP-seq

Set type: genes marked by a histone modification in a cell type, from ChIP-seq
Resource: http://www.roadmapepigenomics.org/

Genes (425):
PPP3CC, RFPL1, ZHX2, IGLL5, TBCK, BTBD8, LSM1, PLA2G5, P4HA3, RP2, ABCD3, ACTN3, COL4A5, MIR504, BTN2A3P, PHF21B, PRPF6, DDIT4, SYP, TMSB4X, MCTS1, TP53, MRGPRX2, AKIRIN2, WTAP,
BPIFA1, TMEM47, TRPC6, PTGES3, OPN5, RPP40, FANK1, CALM2, BCLAF1, WDR13, CENPQ, CBX3, TMSB15A, NAP1L3, TTC32, SLC12A5, JUND, COQ10B, ZSCAN5A, ST3GAL1, GGNBP2, FCGR3A, FOSL2, HNRNPA2B1, SLC1A2,
CNBP, MAF1, GPX6, ZNF454, CLK1, CASP9, GPR88, CTDSP2, SETD7, PNRC1, NNT, SAFB2, MID1, OLIG1, SLC35B3, ITM2A, INVS, TNPO1, SNAP29, CCDC106, FAM156B, TNFRSF1A, SPATA25, FOXJ2, MAT2A,
KRTAP10-4, PSMB1, YPEL2, ACSL4, SPAG17, SLC7A3, KRTAP10-8, MORF4L1, SAMSN1, FCRL3, PPP1R3B, ZXDB, TAB1, DDX6, BAG4, ACBD3, RNF128, KRTAP10-2, TFAP2A, DRD1, MICAL3, MIR802, RFX3, VLDLR, DMRTB1,
PLEKHH3, ZNF569, INO80D, KRTAP10-1, GFRA2, HMGB3, POLA1, CYB5D2, ZNF841, COX5B, HMGN1, MRPL37, CLTC, RNF19A, MIR1249, HLA-DRB1, KRTAP19-5, FLRT3, VPREB1, CSNK1A1, KDM6A, GATA1, SLC30A7, PHEX, PPP1R3F,
ATAD2B, MDGA1, MAP3K15, TCAP, ZNF8, AKR7A2, KRTAP10-12, HNRNPK, SGSM1, SOD2, ACOX1, LAMA5, PRKX, ZSCAN5B, P2RY10, ARAF, DCX, VWCE, ACTA1, TEN1, LGSN, CSF2RA, USF2, RNF123, PTCH2,
SEC61B, KRTAP10-10, NUP62CL, OAZ1, CAPZA2, PDAP1, CYP2D6, DEFB110, COL4A6, ZBED5, GLUD2, RNF187, WDTC1, SYNC, SHROOM4, SNX16, AGBL4, LRRC39, CDKL5, VTI1B, AGTR2, TAF1, RBM12B, RFPL4A, MAGED1,
GNG12, CYP2D7, RHOB, EIF2S3B, GPHRB, GAB3, OR5M8, OR12D1, TAF1L, IGLL1, KRTAP10-9, KRTAP5-2, TRAPPC2, ZNF836, CHADL, TCEAL7, SRSF5, UBE2G1, KLHL4, RPS4X, CLP1, OR2Y1, CEBPD, CITED2, NOC2L,
ZIC3, HNRNPU, MRFAP1L1, KRTAP26-1, MFSD2A, ZCCHC12, HLA-DRB5, PRPS2, PGR, CLDN2, PDGFA, KRTAP10-6, KLHL27, DHX29, ZNF267, MAGEE1, GPHRA, HLA-DRB4, PLA2G2A, DDHD2, KRTAP19-3, MS4A3, RHBDL2, KPRP, CCDC73,
CST9L, KHDC1, CCDC120, HMGCLL1, PCBP1, FCRL5, RFPL3, SGMS1, ZFAND5, RFPL2, KBTBD2, ALG2, TAF1D, ARMCX3, TBP, OR2B2, KRTAP5-10, TMEM233, KLF6, NXT2, IL10RB, OR5B3, KLHL17, ZSCAN5C, KRTAP10-5,
KRTAP10-11, ZDHHC15, PPM1J, NEDD8, RABL2B, FGD1, TRRAP, SRPK1, CPEB2, ZNF219, ASMT, RABL2A, PRKY, SEC13, GPC3, BMP8A, DPP3, EIF2S3, ZSCAN5DP, CHCHD4, HNRNPH3, PRPF40A, MRGPRX4, AZIN1, CEP95,
COL24A1, BHLHE40, RGN, DEFB123, CLCN5, ERP44, ARHGEF6, BTN2A1, BUD31, MRGPRX3, DSCAM, ZFPM2, WFDC13, UBE2J1, SHROOM2, AKR7A3, EPC1, CAPN5, NKX2-5, KRTAP19-6, ZDHHC24, VCP, LRP5, MIF, FAM156A,
IL1RAPL1, ZNF711, SHARPIN, GPKOW, HNRNPA0, TTC34, ZXDA, EXTL2, GMPR2, TRA2B, DDX43, UBL5, F13A1, TPM2, WASL, MAP3K6, GLUD1, ZNF605, KCTD10, CST9, KRTAP19-1, MBD1, MRFAP1, BIN3, RWDD3,
ITGB1, PBLD, SAFB, EIF4G2, CALM3, BMP8B, RMI1, ZNF274, YBX1, ARL6IP6, HLA-DRB3, DDX27, SPON1, KCNJ6, AIMP1, BIRC8, LUC7L2, EFHC2, CD59, TOR1AIP1, OR12D2, PI4KA, PRAF2, USP27X, IRF2BP2,
ETF1, ATXN2L, LPAR4, ZMYM5, UBE3B, WFDC9, FOS, FOXD2, HMGXB3, TMEM184B, SCAF1, ZMAT1, TMEM43, CCNL1, DDX5, PPP3R1, OR4C6, ERCC6L, CUL1, GPM6B, ARHGAP8, AKR7L, PRPS1, CCNI, MIR103A2,
THOC3, CPT1A, CYB5R5, MRPL9, MAGEH1, TIMP1, EIF5, KRTAP10-3, ACTRT2, CDKN1B, KRTAP8-1, MTMR1, S100A3, FCGR3B, KHDC1L, CDC27, MAMLD1, ABT1, KRTAP5-7, ZZEF1, PACSIN1, GSC2, LRIF1, GOLGA4, RFPL4AL1,
LPAR3, FUCA1, BTN2A2, FUBP1, TSPAN7, TRIM8, TMPRSS6, XIAP, SYNDIG1, OAZ3, C8B, ARSA, HIVEP2, BPIFB4, TAB3, CST9LP1, KRCC1, SYCP1, CABIN1, HSPA13, UNC5A, MAOA, SOX4, ZCCHC18, EDA
